Organism: Homo sapiens
Source: miEAA, GO Annotations indirect mature

microRNAs (99):
hsa-miR-136-3p, hsa-miR-92a-3p, hsa-miR-320e, hsa-miR-6851-5p, hsa-miR-376a-5p, hsa-miR-449a, hsa-miR-6893-5p, hsa-miR-1252-3p, hsa-miR-222-3p, hsa-miR-935, hsa-miR-940, hsa-miR-3689d, hsa-miR-6761-3p, hsa-miR-30d-5p, hsa-miR-339-5p, hsa-miR-146a-5p, hsa-miR-204-5p, hsa-miR-519d-5p, hsa-miR-23b-3p, hsa-miR-122b-3p, hsa-miR-515-5p, hsa-miR-3662, hsa-miR-4441, hsa-miR-326, hsa-miR-381-5p,
hsa-miR-4793-5p, hsa-miR-455-5p, hsa-miR-23a-3p, hsa-miR-7854-3p, hsa-miR-4698, hsa-miR-30e-5p, hsa-miR-505-3p, hsa-miR-296-3p, hsa-miR-550a-3-5p, hsa-miR-7844-5p, hsa-miR-199b-5p, hsa-miR-129-5p, hsa-miR-200b-3p, hsa-miR-197-3p, hsa-miR-221-3p, hsa-miR-24-3p, hsa-let-7b-5p, hsa-miR-5695, hsa-miR-145-5p, hsa-miR-34b-3p, hsa-miR-524-5p, hsa-miR-34a-5p, hsa-miR-211-5p, hsa-miR-4760-5p, hsa-miR-181a-5p,
hsa-miR-6894-5p, hsa-miR-539-5p, hsa-miR-10b-5p, hsa-miR-144-3p, hsa-miR-6754-5p, hsa-miR-8061, hsa-miR-1207-5p, hsa-miR-623, hsa-miR-128-3p, hsa-miR-30c-5p, hsa-miR-4755-5p, hsa-miR-1271-3p, hsa-miR-25-3p, hsa-miR-148b-3p, hsa-miR-200c-3p, hsa-miR-7847-3p, hsa-miR-34c-5p, hsa-miR-4763-3p, hsa-miR-367-3p, hsa-miR-765, hsa-miR-5196-3p, hsa-miR-5006-3p, hsa-miR-32-5p, hsa-miR-335-3p, hsa-miR-27b-3p,
hsa-miR-30a-5p, hsa-miR-139-5p, hsa-miR-212-3p, hsa-miR-410-3p, hsa-miR-550a-5p, hsa-miR-101-3p, hsa-miR-550b-2-5p, hsa-miR-6808-5p, hsa-miR-30b-5p, hsa-miR-7154-3p, hsa-miR-92b-3p, hsa-miR-627-3p, hsa-miR-9-5p, hsa-miR-4270, hsa-miR-9-3p, hsa-miR-766-5p, hsa-miR-1277-3p, hsa-miR-30a-3p, hsa-miR-519e-5p, hsa-miR-296-5p, hsa-miR-5088-3p, hsa-miR-21-3p, hsa-miR-363-3p, hsa-miR-4528

microRNA set: negative regulation of glial cell proliferation (GO:0060253)
